Organism: Gallus gallus
Source: Gene Ontology annotations
Aspect: molecular function
Evidence codes: IBA biological aspect of ancestor; IEA electronic annotation

Genes annotated directly (1):
- KYNU: enables, IEA; IBA

GO term: kynureninase activity
Catalysis of the reaction: L-kynurenine + H2O = anthranilate + L-alanine + H+. Also acts on 3'-hydroxykynurenine and some other (3-arylcarbonyl)- alanines.
Identifier: GO:0030429
Parent terms: is a hydrolase activity, acting on carbon-carbon bonds, in ketonic substances
